Organism: Homo sapiens
Source: ChEA3 tissue library, skin
Content: genes co-expressed with the factor in samples of this tissue

Co-expressed genes (300):
RP11-278L15.4, MICOS10P2, ZNF283, LSP1P3, RP1-161C16.1, RP1-169K13.3, IQCC, RP11-119F7.3, RP11-99A14.1, CHAF1B, SLC25A33, ANKDD1A, FAAP24, MTCO3P15, MYO18A, ACBD7, ZNF674, RBM48, AC013467.1, DUTP7, ZNF215, FAM161A, RP1-315G1.1, PSPN, SCIMP,
SUGT1, HAUS1P2, TFR2, ABHD1, MSH5, ZBTB25, POLR1G, KLF17, ADIPOR1P2, ZCCHC8, GEMIN6, C10orf88, ZNF665, STMND1, CCDC157, CISD1P1, CYP3A43, C5, RP11-65N13.6, MRPS17P1, ASB18, PSMG4, ZNF169, CHST6, CTC-281F24.3,
IARS2P1, OR51E2, RP5-1000K24.2, CYP1A2, ZNF583, BRIP1, HAUS2, ZKSCAN5, DNTTIP2, ZNF713, IDNK, DFFB, MORN3, DHODH, ZNF20, RP11-44F14.1, CGAS, PTBP2, SLIRP-OT1, DIPK1A, FFAR4, PTGES3L, AC011998.2, RP11-72B4.2, RPAIN,
NPFFR1, ZNF829, ARHGEF39, CACNG8, CTRC, CCDC198, RPS3AP53, CENPL, HAMP, FRRS1L, LGSN, LA16C-431H6.6, NOS2P3, GTF2H2, BCL2L15, RP11-5A11.1, RP11-161H23.10, DGKB, FCAR, KCNG4, MKRN9P, SLC26A8, MTND4P25, ESCO2, CA5A,
SAG, PTGR2, RP11-286N22.8, RP11-849H4.2, CEACAM22P, ZNF556, CFAP92, TSLIG3C, RAB29, BEND2, AGXT, PRR19, HDIP1, CATSPERG, RP4-630J13.1, TLCD5, NOL9, RP11-6B19.3, AP4S1, MPLKIP, CHRNA5, TCF23, PDCD6IPP2, KLB, GINS3,
CLNK, STRC, EFCAB11, PCLAF, ZNF382, RP11-124D2.7, PMCHL1, ZNF765, GALR1, TATDN3, SLC28A2, LRTOMT, C5AR2, ZNF793, SIM2, AC016712.1, TERB1, ACOXL, FAM221A, MOCS3, MTFMT, USHBP1, RP11-586D19.1, ZBTB8B, TMEM266,
MEFV, TRABD2A, RBM7, GYG2P1, SPACA6, ADAM3A, RP11-307A17.2, PLEKHD1, KHDC1, TMPRSS11BNL, KCNK3, ZNF620, SPATA31A7, PCBP2P3, MYT1L, PTPRVP, ZNF540, LSM11, TPTE2P2, SPMIP5, CFAP68, ZNF774, COX6B2, ZNF724, SPATA33,
NLRP12, PSTK, TRAPPC2, AC073065.3, ABCB9, PTCHD1, ST18, ZNF766, RPS6KL1, TAF8, CTD-2521M24.4, ZNF23, LINC03042, KLHL26, NCMAP, KIR3DX1, ZNF684, CMC2, LRRC57, PIGP, CEP76, HMGN1P19, CLCN2, METTL2B, RP11-346I3.2,
CRX, FCRL2, CTC-559E9.6, ZIK1P1, RP11-566K19.12, SMYD4, CTD-2555K7.1, PCDHB16, VSIG1, ADGRD2, AC063976.7, ABRAXAS1, ZNF554, BCAS4, PRAM1, CATSPER1, RP11-466F5.9, SPIB, CATIP, RP11-58E21.1, YWHAQP5, CTD-2313N18.7, SNTG1, FBXL18, EFCAB3,
NMNAT1, ZNF101, RPL26P35, PRKAB1, HINFP, CTD-2026D20.3, SRP19, IZUMO2, PINLYP, GFI1B, SCN3B, DRAXIN, ZNF714, PCDHGA8, FAM227A, ATP6V0D2, P2RX5-TAX1BP3, ZNF584, CDH7, ATP1A4, CH17-472G23.2, MSANTD1, AP006285.1, AP006285.2, VENTX,
RP13-580B18.1, CFAP97D1, RP11-169L17.3, ZNF835, ZNF486, RP11-548H18.2, SFXN2, IYD, ZNF785, NR5A2, ZNF738, COPS7B, AC110926.4, TRIM73, PDZD7, CHRNA7, CDC20B, RP11-270M14.1, CLUL1, MYCBPAP, PRR27, CCDC62, SPC25, OTOA, CHRNB4,
RPL17P2, RP11-345J4.5, UGT2B15, AC074019.2, RP11-77H9.1, TMEM236, PCDHB13, NALF1, CRYBB2P1, ANKRD62, GTF2IP7, KCNA7, IFT25, EYS, ZIM3, ZNHIT3, RP11-229P13.2, RIMS2, TBC1D24, C12orf43, CARM1LP, RP11-480I12.9, LINC00933, PAAF1, BMS1P8

Transcription factor: ZNF530 (zinc finger protein 530)
